Gene list: RIPK3 INHIBITOR 18
Species: Homo sapiens
Database: Harmonizome dataset DGIdb Drug Targets 2026
Link: https://dgidb.org/results?searchType=drug&searchTerms=RIPK3 INHIBITOR 18
Set type: drug
Association: protein-drug associations by data aggregation and curation
Measurement: association by data aggregation

Genes (10):
MAP4K3, EPHA5, EPHA8, EPHB2, RIPK3, FGR, DDR2, RIPK1, RAF1, MET
